Alpha-fetoprotein (AFP)
Therapeutic Target Database, clinical trial target

Gene: AFP
Synonyms: Alpha-fetoglobulin; Alpha-1-fetoprotein; AFP
Class: Serum albumin family
Function: Binds copper, nickel, and fatty acids as well as, and bilirubin less well than, serum albumin. Only a small percentage (less than 2%) of the human AFP shows estrogen-binding properties.

Drugs by highest clinical status
Phase 2: MM-093 (modulator)
Phase 1: ET140202
